# neuroblast differentiation

Organism: Mus musculus
Source: Gene Ontology annotations
Aspect: biological process
Evidence codes: IBA biological aspect of ancestor; IDA direct assay; IEA electronic annotation; IMP mutant phenotype; ISO sequence orthology

The process in which a relatively unspecialized cell acquires specialized features of a neuroblast. There are at least four stages through which the pluripotent cells of epiblast or blastula become neuroblasts.

Genes annotated directly (4):
- Tafa1 (TAFA chemokine like family member 1): involved in, IDA PMID:29799787; IBA
- Bche (butyrylcholinesterase): involved in, ISO; IEA
- Six3 (sine oculis-related homeobox 3): involved in, IMP PMID:22071110
- Nfix (nuclear factor I/X): involved in, IMP PMID:29437824

Further genes annotated to more specific terms (1):
- Ascl1 (achaete-scute family bHLH transcription factor 1)

Identifier: GO:0014016
Parent terms: is a cell differentiation; part of generation of neurons
Child terms with annotated genes: neuroblast fate commitment (1)
